# isolated glycolic aciduria

Organism: Saccharomyces cerevisiae S288C
Source: Alliance of Genome Resources disease annotations
Evidence codes: IEA electronic annotation

A carbohydrate metabolic disorder that is characterized by markedly elevated urinary and plasma glycolate without further metabolic disease consequences and that has material basis in homozygous mutation in the HAO1 gene on chromosome 20p12.

Associated genes (1):
- CYB2 (L-lactate dehydrogenase (cytochrome)): implicated via orthology, IEA based on HAO1 (Hsa)

Identifier: DOID:0081464
Parent terms: is a carbohydrate metabolic disorder
